Organism: Homo sapiens
Source: ChEA3 tissue library, all tissues
Content: genes co-expressed with the factor in samples of this tissue

Co-expressed genes (300):
TRIP11, TMEM263, CSNK1A1, DNAJC3, GOLGA4, FKBP9, CTAGE8, FAM114A1, PPP1CB, DST, CNOT4, CEP350, LOXL4, CDC42BPA, ITPRIPL2, RIN2, SEC22B, ANO5, FNIP1, SNX13, TTR, SCG5, ATL3, REEP3, GOLGB1,
RAB21, PTEN, CCDC102B, ROCK2, TMEM33, REV3L, PURA, DDR2, FAP, GCG, TGFB3, SKIC3, UBE3A, DNAJC16, UACA, CLOCK, INO80D, PHACTR2, CALU, SAR1A, UBA6, FGF7, TULP4, PAFAH1B2, CHGB,
RAB3B, WSB2, SSR1, FNDC3B, UBR3, CHD9, EDEM3, RAPH1, SNTB2, SAR1B, ARFGEF3, CPNE8, TMEM41B, PPFIBP1, C6orf62, ZMAT3, KANSL1L, GPATCH2, AKAP9, ZNF621, DSEL, PER2, ZBTB38, KTN1, CD59,
CALR4P, F10, LIMA1, PLOD2, RP11-72B4.2, TBL1XR1, ROCK1, RP11-357G3.2, PHTF2, SMAD5, KCNE4, RGPD5, ZBTB41, GK5, LPP, RASAL2, CHP1, GNG12, PARVA, EHBP1, USP53, CLIP1, AP000769.1, GLS, PDS5B,
CAPZA1, TEAD1, PGGT1B, SH3RF1, CPLANE1, CRYBG3, GOLIM4, CLMP, HCFC2, FER, MIER1, BMS1P9, LUM, CAST, RBMS3, KCNG3, CCDC186, N4BP2L2, RNF217, COPB1, ARID5B, ELL2, BCL10, PTPRG, CFL2,
EIF2AK2, RAB22A, RP11-460G11.2, BMPR2, CSPP1, KCNMB2, ITGB1, SLC41A2, IL6ST, SLC7A14, SGCE, VPS13C, SEC63, ALDH1L2, PCDHGA8, CDC42EP3, SLK, PALS2, CDH11, MOB1B, TLK1, UEVLD, SEC31A, SLC30A8, UBE4A,
CPSF2, RP11-665C16.1, PALLD, SSX2IP, ATP6V1C1, TM4SF4, DGKH, RP11-731C17.1, TTBK2, ZNF705EP, TACC1, CALD1, SPINK8, LIMCH1, ERBIN, SDCBP, RP11-492I2.1, ARHGAP5, NF1, ABCA5, HIGD1A, WNT4, ERCC6, UBE2W, CYSTM1,
RP11-385J1.3, WASHC4, GPD2, ARF6, GJA3, LXN, LARP4, PAPSS2, SRGAP2, NOSTRIN, DNAJC13, CNTN4, CRIM1, SCAF8, LAMP2, MBNL2, ZNF12, PIAS2, ARHGAP29, XRRA1, FBN1, RAI14, PKD2, MORF4L1, SLC2A13,
RNF13, LCLAT1, TSC1, SACS, CRYZ, RAB18, CTTN, CCDC50, HECTD1, ANKRD40, FXYD6-FXYD2, SLC35F5, GXYLT2, THUMPD1, SEC22A, MOCS2, PLD1, SLC30A7, ATRX, MFAP5, MOSPD2, MBOAT4, NFE2L3P1, RBM11, CCDC80,
TJP1, PPIC, ATR, RIF1, SMIM14, PHKG1, GPC6, ANXA5, DYNC2H1, PATJ, SGCB, PRRX1, RGPD6, UGCG, VPS41, PPP6R3, RIMS2, RALGAPA1, DSTN, TMF1, MYO9A, AC011742.3, AFF4, COBLL1, SGMS2,
BDP1, TOR1AIP2, PCSK2, TXNL1, FRMD6, TMEM45B, PGM3, KCNS2, VPS37A, DPH6, MAK16, CLCN3, SCAPER, FCHO2, STK3, DAB2, SFT2D2, SEPTIN11, ATP6V1D, FSIP2, SEMA5A, FKBP14, MIA2, KCTD12, PAPOLA,
ANKRD12, RPL23AP63, SSR3, SYNJ2, CYP20A1, PLA2R1, MTHFD2L, ADAMTS5, MYO6, DLG1, TAX1BP1, NFAT5, SERINC3, ABCA1, RSPH14, HIPK3, PAM, DYNLT3, TBC1D32, DIP2C, DCUN1D4, ZFX, RP1-224A6.8, ITGBL1, ATP10D

Transcription factor: EEA1 (early endosome antigen 1)
